Gene list: PMC9550700-10142 2022 864 MOESM3 ESM.xlsx-STRING PPI Stats Up--Unnamed 1
Species: Homo sapiens
Database: Enrichr library Rummagene signatures
Study: PMC9550700
Set type: gene sets mined from supplementary tables of open-access papers
Resource: https://rummagene.com/

Labelled up (40):
- CCL22 (C-C motif chemokine ligand 22)
- CD28 (CD28 molecule)
- CD68 (CD68 molecule)
- CD80 (CD80 molecule)
- CD86 (CD86 molecule)
- CHI3L1 (chitinase 3 like 1)
- CLEC6A (C-type lectin domain containing 6A)
- CTLA4 (cytotoxic T-lymphocyte associated protein 4)
- FCGR2A (Fc gamma receptor IIa)
- FCGR2B (Fc gamma receptor IIb)
- FCGR2C (Fc gamma receptor IIc (gene/pseudogene))
- FCGR3A (Fc gamma receptor IIIa)
- FCGR3B (Fc gamma receptor IIIb)
- FCRL6 (Fc receptor like 6)
- IL20RA (interleukin 20 receptor subunit alpha)
- IL6 (interleukin 6)
- IL6R (interleukin 6 receptor)
- IL6ST (interleukin 6 cytokine family signal transducer)
- LOX (lysyl oxidase)
- MMP1 (matrix metallopeptidase 1)
- MMP12 (matrix metallopeptidase 12)
- MMP25 (matrix metallopeptidase 25)
- MPEG1 (macrophage expressed 1)
- MRC1 (mannose receptor C-type 1)
- MSR1 (macrophage scavenger receptor 1)
- MYD88 (MYD88 innate immune signal transduction adaptor)
- NCR1 (natural cytotoxicity triggering receptor 1)
- OSM (oncostatin M)
- OSMR (oncostatin M receptor)
- PLAU (plasminogen activator, urokinase)
- PLAUR (plasminogen activator, urokinase receptor)
- PRF1 (perforin 1)
- PTAFR (platelet activating factor receptor)
- S100A8 (S100 calcium binding protein A8)
- S100A9 (S100 calcium binding protein A9)
- SIGLEC1 (sialic acid binding Ig like lectin 1)
- SIGLEC24P (sialic acid binding Ig like lectin 24, pseudogene)
- SIGLECL1 (SIGLEC family like 1)
- TFEC (transcription factor EC)
- TLR1 (toll like receptor 1)
